IGR-37
Homo sapiens, Harmonizome dataset Sanger Dependency Map Cancer Cell Line Proteomics

cell line derived from Melanoma Metastasis (Cell Model Passports, SIDM01066)

Link: https://cellmodelpassports.sanger.ac.uk/passports/SIDM01066
Set type: cell line
Association: gene-cell line associations by differential expression of genes across cell lines
Measurement: protein expression by mass spectrometry

Higher abundance (100):
ACSS3, AHDC1, AMDHD2, AP3S2, ATOX1, ATP6V0A1, ATP6V1A, ATP6V1B2, ATP6V1C1, ATP6V1D, ATP6V1E1, ATP6V1G1, ATP6V1H, BRINP2, C5orf22, CAMKV, CAPG, CASP4, CBR1, CBR3, CCDC22, CCDC33, CCDC43, CDK2, CHMP1B,
CHMP2B, CLCN7, CMC1, CNP, COBLL1, CSTB, DCLK1, DOCK5, DUSP3, EPS15, ERCC6L, FAH, FAHD2A, FKBP1A, GSTO1, HGS, HTT, ITPKB, KCMF1, LINC01254, MED15, MICAL1, MLPH, MOCOS, MYO5A,
NEDD4L, NHSL1, NQO1, PACSIN2, PBK, PDXDC1, PEPD, PIBF1, PIKFYVE, PIR, PLEKHA5, PLEKHO2, PMM1, POLE4, PYCARD, RAB27A, RAD23A, RAPGEF2, RFK, RILPL1, RPP25, SDCBP, SERPINB8, SH3PXD2B, SKIC8,
SLC1A4, SLC27A3, SNCA, SNX1, SNX12, SNX5, SNX9, SPAG9, STUB1, STX7, STXBP1, TPT1, TTYH3, TUBB2A, TUBB4A, TYRP1, UAP1L1, UBE3A, UNC45A, USP8, VAT1, VIS1, WASL, ZFAND6, ZFYVE16

Lower abundance (100):
- OS9 (OS9 endoplasmic reticulum lectin)
- LACTB (lactamase beta)
- ATP13A3 (ATPase 13A3)
- DENND2A (DENN domain containing 2A)
- BAG5 (BAG cochaperone 5)
- TIMELESS (timeless circadian regulator)
- PRR11 (proline rich 11)
- PGAM5 (PGAM family member 5, mitochondrial serine/threonine protein phosphatase)
- SLC25A10 (solute carrier family 25 member 10)
- EZR (ezrin)
- RTN3 (reticulon 3)
- ZMAT2 (zinc finger matrin-type 2)
- CSTF2T (cleavage stimulation factor subunit 2 tau variant)
- FUCA2 (alpha-L-fucosidase 2)
- SMARCA1 (SNF2 related chromatin remodeling ATPase 1)
- STOM (stomatin)
- FYTTD1 (forty-two-three domain containing 1)
- TAF9B (TATA-box binding protein associated factor 9b)
- CAPNS2 (calpain small subunit 2)
- HDHD3 (haloacid dehalogenase like hydrolase domain containing 3)
- ATL3 (atlastin GTPase 3)
- SNRNP40 (small nuclear ribonucleoprotein U5 subunit 40)
- PSMB10 (proteasome 20S subunit beta 10)
- KDM2A (lysine demethylase 2A)
- TBC1D22A (TBC1 domain family member 22A)
- SNX24 (sorting nexin 24)
- BAG2 (BAG cochaperone 2)
- UBE2Q1 (ubiquitin conjugating enzyme E2 Q1)
- MT-CO2 (mitochondrially encoded cytochrome c oxidase II)
- SETD1A (SET domain containing 1A, histone lysine methyltransferase)
- EIF2AK4 (eukaryotic translation initiation factor 2 alpha kinase 4)
- CS (citrate synthase)
- MYO15A (myosin XVA)
- AAR2 (AAR2 splicing factor)
- NLRX1 (NLR family member X1)
- TADA1 (transcriptional adaptor 1)
- FERMT1 (FERM domain containing kindlin 1)
- RPP14 (ribonuclease P/MRP subunit p14)
- HELLS (helicase, lymphoid specific)
- APOC3 (apolipoprotein C3)
- SLC16A1 (solute carrier family 16 member 1)
- BRD1 (bromodomain containing 1)
- RNA5SP422 (RNA, 5S ribosomal pseudogene 422)
- THOC5 (THO complex subunit 5)
- MTFP1 (mitochondrial fission process 1)
- CENPV (centromere protein V)
- ANAPC7 (anaphase promoting complex subunit 7)
- LOXL4 (lysyl oxidase like 4)
- PSEN2 (presenilin 2)
- NUP210 (nucleoporin 210)
- SOX21 (SRY-box transcription factor 21)
- CNNM3 (cyclin and CBS domain divalent metal cation transport mediator 3)
- SCAF11 (SR-related CTD associated factor 11)
- BAZ1A (bromodomain adjacent to zinc finger domain 1A)
- PTK7 (protein tyrosine kinase 7 (inactive))
- RNF168 (ring finger protein 168)
- KIF21A (kinesin family member 21A)
- DDX23 (DEAD-box helicase 23)
- POLR2A (RNA polymerase II subunit A)
- NUB1 (negative regulator of ubiquitin like proteins 1)
- TYSND1 (trypsin like peroxisomal matrix peptidase 1)
- ISG15 (ISG15 ubiquitin like modifier)
- LIMCH1 (LIM and calponin homology domains 1)
- ZNF318 (zinc finger protein 318)
- ZNF281 (zinc finger protein 281)
- CCNK (cyclin K)
- MARS2 (methionyl-tRNA synthetase 2, mitochondrial)
- TOMM7 (translocase of outer mitochondrial membrane 7)
- ACAA2 (acetyl-CoA acyltransferase 2)
- OR7E7P (olfactory receptor family 7 subfamily E member 7 pseudogene)
- RBFOX2 (RNA binding fox-1 homolog 2)
- PRKAG1 (protein kinase AMP-activated non-catalytic subunit gamma 1)
- RPL27A (ribosomal protein L27a)
- TMEM41B (transmembrane protein 41B)
- TJP1 (tight junction protein 1)
- PALM (paralemmin)
- ENTPD1 (ectonucleoside triphosphate diphosphohydrolase 1)
- NUP160 (nucleoporin 160)
- SOAT1 (sterol O-acyltransferase 1)
- LOC105376171
- ACADVL (acyl-CoA dehydrogenase very long chain)
- RELL1 (RELT like 1)
- ASB7 (ankyrin repeat and SOCS box containing 7)
- RAB35 (RAB35, member RAS oncogene family)
- NDUFA11 (NADH:ubiquinone oxidoreductase subunit A11)
- SCRN1 (secernin 1)
- BUD13 (BUD13 spliceosome associated protein)
- RPP30 (ribonuclease P/MRP subunit p30)
- CROCC (ciliary rootlet coiled-coil, rootletin)
- ERAP1 (endoplasmic reticulum aminopeptidase 1)
- TTC17 (tetratricopeptide repeat domain 17)
- JAK1 (Janus kinase 1)
- SNRNP200 (small nuclear ribonucleoprotein U5 subunit 200)
- RBPMS2 (RNA binding protein, mRNA processing factor 2)
- LCLAT1 (lysocardiolipin acyltransferase 1)
- USP15 (ubiquitin specific peptidase 15)
- RFX1 (regulatory factor X1)
- RBM4B (RNA binding motif protein 4B)
- MTCH1 (mitochondrial carrier 1)
- RLIG1 (RNA 5'-phosphate and 3'-OH ligase 1)
